embryonic hypodermal muscle cell
Drosophila melanogaster, FlyBase phenotype annotations (phenotypic class, or the anatomical structure affected)

Any muscle cell (FBbt:00005074) that is part of some embryonic hypodermal muscle (FBbt:00059034).

Identifier: FBbt:00005651
Parent terms: is a embryonic somatic muscle cell; part of embryonic hypodermal muscle

Genes whose perturbation gives this phenotype (3):
- polo (polo): polo<1> PMID:35140224
- pav (pavarotti): pav<B200> PMID:35140224
- bsd (back seat driver): bsd<1> PMID:35140224
